EP400 (E1A binding protein p400) (part 5 of 5)
Homo sapiens, GTRD 20.06

Method: at least one ChIP-seq meta-cluster of the factor in the promoter, -1000 to +100 bp from the transcription start site

Bound genes, continued:
SHD, SHE, SHF, SHFL, SHISA2, SHISA5, SHISA8, SHISAL2A, SHISAL2B, SHKBP1, SHLD1, SHLD2, SHMT1, SHMT2, SHOC2, SHOX2, SHPRH, SHQ1, SHTN1, SIAE, SIAH1, SIAH2, SIAH3, SIDT1, SIDT2,
SIK2, SIK3, SIKE1, SIL1, SIN3A, SINHCAF, SIPA1, SIPA1L1, SIPA1L3, SIRAL1, SIRAL2, SIRPA, SIRT1, SIRT3, SIRT5, SIRT6, SIRT7, SIVA1, SIX2, SIX3-AS1, SIX5, SKA1, SKA2, SKA3, SKAP2,
SKIC2, SKIC3, SKIC8, SKIDA1, SKIL, SKOR1, SKP1, SKP2, SLA, SLAIN1, SLAIN2, SLAMF8, SLBP, SLC10A3, SLC11A2, SLC12A1, SLC12A2, SLC12A2-DT, SLC12A5, SLC12A5-AS1, SLC12A6, SLC12A8, SLC12A9, SLC12A9-AS1, SLC14A1,
SLC15A4, SLC16A1, SLC16A10, SLC16A11, SLC16A14, SLC16A2, SLC16A3, SLC16A6, SLC16A7, SLC17A5, SLC18B1, SLC19A1, SLC19A2, SLC1A4, SLC1A5, SLC20A1, SLC22A17, SLC22A23, SLC23A2, SLC24A1, SLC24A3, SLC25A1, SLC25A10, SLC25A11, SLC25A12,
SLC25A13, SLC25A14, SLC25A16, SLC25A17, SLC25A19, SLC25A22, SLC25A23, SLC25A24, SLC25A25, SLC25A26, SLC25A28, SLC25A29, SLC25A3, SLC25A30, SLC25A32, SLC25A33, SLC25A34, SLC25A35, SLC25A36, SLC25A38, SLC25A39, SLC25A4, SLC25A40, SLC25A42, SLC25A44,
SLC25A45, SLC25A46, SLC25A5, SLC25A5-AS1, SLC25A51, SLC25A53, SLC25A6, SLC25A6P6, SLC26A2, SLC26A6, SLC27A1, SLC27A2, SLC27A4, SLC27A5, SLC28A2-AS1, SLC29A1, SLC29A2, SLC29A3, SLC2A1, SLC2A1-DT, SLC2A11, SLC2A4, SLC2A4RG, SLC2A5, SLC2A6,
SLC2A7, SLC2A9, SLC30A1, SLC30A3, SLC30A4, SLC30A5, SLC30A6, SLC30A6-DT, SLC30A7, SLC31A2, SLC33A1, SLC33A2, SLC35A1, SLC35A2, SLC35A3, SLC35A4, SLC35A5, SLC35B1, SLC35B2, SLC35B3, SLC35B4, SLC35C1, SLC35D1, SLC35D3, SLC35D4,
SLC35E1, SLC35E2B, SLC35E3, SLC35E4, SLC35F2, SLC35F5, SLC35F6, SLC35G2, SLC35H1, SLC36A1, SLC36A4, SLC37A3, SLC38A1, SLC38A10, SLC38A12, SLC38A2, SLC38A2-AS1, SLC38A3, SLC38A4-AS1, SLC38A5, SLC38A6, SLC38A9, SLC39A1, SLC39A10, SLC39A11,
SLC39A13, SLC39A14, SLC39A3, SLC39A4, SLC39A6, SLC39A7, SLC39A8, SLC39A9, SLC3A2, SLC41A2, SLC41A3, SLC41A3-AS1, SLC43A1, SLC43A2, SLC43A3, SLC44A1, SLC44A3, SLC44A3-AS1, SLC46A1, SLC46A3, SLC49A4, SLC4A1AP, SLC4A2, SLC4A3, SLC4A7,
SLC50A1, SLC52A2, SLC5A3, SLC5A4-AS1, SLC5A6, SLC60A1, SLC60A2, SLC60A2-DT, SLC61A1, SLC66A1, SLC66A2, SLC66A3, SLC67A1, SLC67A2, SLC68A1, SLC6A15, SLC6A17, SLC6A20, SLC6A6, SLC6A9, SLC71A1, SLC71A2, SLC75A1, SLC7A1, SLC7A11,
SLC7A5P1, SLC7A6, SLC7A6OS, SLC7A7, SLC9A1, SLC9A5, SLC9A6, SLC9B1, SLC9B2, SLC9D1, SLCO2B1, SLCO3A1, SLCO4A1, SLCO4A1-AS1, SLCO5A1, SLCO5A1-AS1, SLF1, SLF2, SLFNL1, SLIRP, SLIT1, SLIT1-AS1, SLIT2, SLITRK5, SLMAP,
SLTM, SLU7, SLX4IP, SLX9, SMAD1, SMAD2, SMAD4, SMAD5, SMAD6, SMAD7, SMAP1, SMAP2, SMARCA1, SMARCA2, SMARCA4, SMARCAD1, SMARCAD1-DT, SMARCAL1, SMARCC1, SMARCC2, SMARCD1, SMARCD2, SMARCE1, SMBD1P, SMC1A,
SMC2, SMC3, SMC4, SMC5, SMC6, SMCHD1, SMCO4, SMCR8, SMG1, SMG1P1, SMG1P3, SMG1P5, SMG5, SMG6, SMG7, SMG7-AS1, SMG8, SMG9, SMIM10L1, SMIM10L2B, SMIM12, SMIM13, SMIM14, SMIM14-DT, SMIM15,
SMIM2-AS1, SMIM20, SMIM26, SMIM29, SMIM30, SMIM43, SMIM45, SMIM7, SMKR1, SMNDC1, SMPD1, SMPD2, SMPD3, SMPD4, SMPD4BP, SMPDL3A, SMPDL3B, SMS, SMTN, SMU1, SMUG1, SMURF1, SMURF2, SMYD4, SMYD5,
SNAI1, SNAI3, SNAI3-AS1, SNAP23, SNAP25, SNAP25-AS1, SNAP29, SNAP47, SNAPC1, SNAPC2, SNAPC3, SNAPC5, SNAPIN, SNCG, SND1, SNF8, SNHG1, SNHG10, SNHG11, SNHG12, SNHG15, SNHG16, SNHG17, SNHG19, SNHG20,
SNHG21, SNHG25, SNHG26, SNHG29, SNHG3, SNHG31, SNHG32, SNHG33, SNHG4, SNHG5, SNHG7, SNHG8, SNIP1, SNORA13, SNORA14B, SNORA16A, SNORA21, SNORA24, SNORA26, SNORA3A, SNORA3B, SNORA41B, SNORA44, SNORA48, SNORA50C,
SNORA57, SNORA6, SNORA71D, SNORA74B, SNORA78, SNORA7A, SNORA80B, SNORA9, SNORC, SNORD101, SNORD104, SNORD116-25, SNORD118, SNORD12C, SNORD13, SNORD15A, SNORD1C, SNORD2, SNORD25, SNORD26, SNORD27, SNORD28, SNORD35B, SNORD42B, SNORD43,
SNORD45C, SNORD46, SNORD48, SNORD49A, SNORD50B, SNORD54, SNORD55, SNORD58A, SNORD58B, SNORD59A, SNORD60, SNORD84, SNORD95, SNRK, SNRNP200, SNRNP27, SNRNP35, SNRNP40, SNRNP48, SNRNP70, SNRPA, SNRPA1, SNRPA1-DT, SNRPB, SNRPB2,
SNRPC, SNRPD1, SNRPD2, SNRPD3, SNRPE, SNRPF, SNRPF-DT, SNRPG, SNTA1, SNTB2, SNTG1, SNU13, SNUPN, SNW1, SNX1, SNX10-AS1, SNX11, SNX12, SNX13, SNX14, SNX15, SNX16, SNX18, SNX19, SNX2,
SNX22, SNX24, SNX25, SNX27, SNX29, SNX30, SNX30-DT, SNX32, SNX33, SNX5, SNX8, SOAT1, SOCS1, SOCS2, SOCS2-AS1, SOCS3, SOCS3-DT, SOCS4, SOCS5, SOCS7, SOD1, SOD2, SOHLH2, SON, SORBS1,
SORBS2, SORBS2-AS1, SORD, SORT1, SOS1, SOWAHA, SOX11, SOX12, SOX13, SOX2-OT, SOX5, SOX6, SP1, SP110, SP2, SP3, SP4, SP6, SP9, SPA17, SPACA5, SPACA6, SPACA9, SPAG1, SPAG16,
SPAG4, SPAG5, SPAG6, SPAG7, SPAG8, SPAG9, SPART, SPART-AS1, SPAST, SPATA1, SPATA13, SPATA2, SPATA20, SPATA24, SPATA2L, SPATA33, SPATA4, SPATA6, SPATA6L, SPATA7, SPATS2, SPATS2L, SPC24, SPC25, SPCS1,
SPCS2, SPCS3-AS1, SPDL1, SPDYA, SPECC1, SPECC1-DT, SPECC1L, SPECC1L-ADORA2A, SPEG, SPESP1, SPG11, SPG21, SPHK1, SPHK2, SPIDR, SPIN1, SPIN2B, SPIN3, SPIN4, SPINDOC, SPINT1, SPINT1-AS1, SPINT2, SPIRE1, SPIRE2,
SPMAP2, SPMIP4, SPMIP5, SPNS1, SPOCK2, SPOP, SPOPL, SPOUT1, SPPL2A, SPPL2B, SPPL3, SPRED1, SPRED2, SPRING1, SPRTN, SPRY1, SPRY2, SPRY4, SPRYD3, SPRYD4, SPSB3, SPSB4, SPTA1, SPTAN1, SPTB,
SPTBN1, SPTBN2, SPTBN4, SPTBN5, SPTLC1, SPTLC2, SPTY2D1, SPX, SQLE, SQLE-DT, SQSTM1, SRA1, SRBD1, SRC, SRCAP, SRCAP-AS1, SRCIN1, SRD5A1, SRD5A3, SREBF1, SREBF2, SREK1, SREK1IP1, SRF, SRFBP1,
SRGAP1, SRGAP3, SRI, SRM, SRP19, SRP54, SRP68, SRP72, SRP9, SRPK1, SRPRA, SRPRB, SRR, SRRD, SRRM1, SRRM2, SRRM2-AS1, SRRM3, SRRM4, SRRM5, SRRT, SRSF1, SRSF10, SRSF11, SRSF12,
SRSF2, SRSF3, SRSF4, SRSF5, SRSF7, SRSF8, SRSF9, SRXN1, SS18, SS18L1, SS18L2, SSB, SSBP1, SSBP2, SSBP3, SSBP4, SSC4D, SSH1, SSH2, SSH3, SSNA1, SSPN, SSPOP, SSR1, SSR2,
SSR3, SSR4, SSR4P1, SSRP1, SSU72, SSU72-AS1, SSX1, SSX2IP, ST13, ST18, ST20, ST20-MTHFS, ST3GAL1, ST3GAL2, ST3GAL3, ST3GAL4, ST3GAL5, ST6GAL2, ST6GALNAC4, ST6GALNAC5, ST6GALNAC6, ST7-AS1, ST7-OT4, ST7L, ST8SIA1,
ST8SIA5, ST8SIA5-DT, STAC2, STAG1, STAG1-DT, STAG2, STAG3, STAG3L1, STAG3L3, STAG3L4, STAG3L5P, STAM, STAM-DT, STAM2, STAMBP, STAMBPL1, STAP2, STARD10, STARD3, STARD3NL, STARD4, STARD6, STARD7, STARD9, STAT1,
STAT2, STAT3, STAT6, STATH, STAU1, STC2, STEEP1, STIL, STIM1, STIM1-AS1, STIM2, STIM2-AS1, STIP1, STK10, STK11, STK11IP, STK16, STK17A, STK17B, STK24, STK25, STK26, STK32C, STK33, STK35,
STK36, STK38, STK38L, STK4, STK4-DT, STK40, STKLD1, STMN1, STMN3, STMP1, STN1, STOM, STOML1, STOML2, STOX1, STPG1, STPG2, STPG2-AS1, STPG3, STRA6, STRADA, STRADB, STRAP, STRBP, STRIP1,
STRN, STRN3, STT3A, STT3A-AS1, STT3B, STUB1, STUB1-DT, STX10, STX12, STX16, STX16-NPEPL1, STX18, STX18-AS1, STX1A, STX2, STX3, STX4, STX5, STX5-DT, STX6, STX7, STX8, STXBP1, STXBP2, STXBP3,
STXBP4, STXBP5L, STYX, STYXL1, SUB1, SUCLG1, SUCLG2, SUCLG2-DT, SUCO, SUDS3, SUFU, SUGCT, SUGP1, SUGP2, SUGT1, SUGT1-DT, SUGT1P1, SUGT1P3, SUGT1P4-STRA6LP, SUGT1P4-STRA6LP-CCDC180, SULT1A1, SULT2B1, SULT4A1, SULT6B1, SUMF2,
SUMO2, SUMO3, SUN1, SUN2, SUOX, SUPT16H, SUPT20H, SUPT3H, SUPT4H1, SUPT5H, SUPT6H, SUPV3L1, SURF1, SURF2, SURF4, SUSD2, SUSD6, SUV39H1, SUV39H2, SUZ12, SV2A, SV2B, SV2C, SVBP, SVIL-AS1,
SVIP, SVOP, SWAP70, SWI5, SWSAP1, SWT1, SYAP1, SYBU, SYCE1L, SYCE2, SYCE3, SYCP2L, SYDE1, SYDE2, SYF2, SYK, SYN2, SYN3, SYNCRIP, SYNDIG1L, SYNE1, SYNE2, SYNE3-AS1, SYNGAP1, SYNGR1,
SYNGR2, SYNGR3, SYNGR4, SYNJ1, SYNJ2BP, SYNJ2BP-COX16, SYNM, SYNRG, SYP, SYPL1, SYPL2, SYS1, SYS1-DBNDD2, SYT13, SYT14, SYT17, SYT4, SYT7, SYT9, SYTL1, SYTL4, SYVN1, SZRD1, SZT2, TAB1,
TAB2, TAB3, TAC1, TAC3, TAC4, TACC1, TACC3, TACO1, TADA1, TADA2A, TADA2B, TADA3, TAF1, TAF10, TAF11, TAF12, TAF13, TAF15, TAF1A, TAF1A-AS1, TAF1B, TAF1C, TAF1D, TAF2, TAF3,
TAF4, TAF4B, TAF5, TAF5L, TAF6, TAF6L, TAF8, TAF9, TAF9B, TAFA1, TAFA2, TAFAZZIN, TAGLN2, TAL1, TALDO1, TAMALIN, TAMM41, TANC1, TANGO2, TANGO6, TANK, TAOK1, TAOK2, TAOK3, TAP1,
TAP2, TAPBPL, TAPT1, TAPT1-AS1, TARBP1, TARBP2, TARDBP, TARS1, TARS2, TARS3, TAS1R1, TAS1R3, TASOR, TASOR2, TASP1, TAT-AS1, TATDN1, TATDN2, TATDN3, TAX1BP1, TAX1BP1-AS1, TAX1BP3, TBC1D1, TBC1D10B, TBC1D13,
TBC1D14, TBC1D15, TBC1D16, TBC1D17, TBC1D19, TBC1D2, TBC1D20, TBC1D22A, TBC1D23, TBC1D24, TBC1D25, TBC1D28, TBC1D2B, TBC1D30, TBC1D31, TBC1D32, TBC1D3P5, TBC1D4, TBC1D5, TBC1D8, TBC1D8-AS1, TBC1D8B, TBCB, TBCC, TBCCD1,
TBCD, TBCEL, TBCK, TBK1, TBKBP1, TBL1X, TBL1XR1, TBL2, TBL3, TBP, TBPL1, TBR1, TBX2, TBX20, TBX3, TBX6, TBXAS1, TBXT, TC2N, TCAF1, TCAIM, TCEA1, TCEA2, TCEA3, TCEANC,
TCEANC2, TCERG1, TCERG1L, TCF12, TCF15, TCF19, TCF20, TCF25, TCF3, TCF4, TCF7, TCF7L2, TCFL5, TCHP, TCIRG1, TCN1, TCOF1, TCP1, TCP11L1, TCP11L2, TCTA, TCTN2, TCTN3, TDG, TDP1,
TDP2, TDRD10, TDRD3, TDRKH, TDRKH-AS1, TEAD1, TEAD4, TEC, TECPR2, TECR, TECTA, TEDC1, TEDC2, TEDC2-AS1, TEF, TEKT2, TELO2, Telomerase-vert, TEN1, TEN1-CDK3, TENM3, TENM4, TENT2, TENT4A, TENT4B,
TENT5A, TENT5C, TENT5C-DT, TEP1, TERC, TERF1, TERF2, TESC, TESK2, TESMIN, TET1, TET2, TET3, TEX10, TEX14, TEX19, TEX2, TEX22, TEX264, TEX30, TEX38, TEX9, TFAM, TFAP2A, TFAP2B,
TFAP2E, TFAP4, TFB1M, TFB2M, TFCP2, TFDP1, TFDP2, TFE3, TFEB, TFF1, TFG, TFIP11, TFIP11-DT, TFPT, TFR2, TFRC, TGDS, TGFB1I1, TGFBR3, TGFBRAP1, TGIF1, TGIF2, TGIF2-RAB5IF, TGOLN2, TGS1,
THADA, THAP1, THAP10, THAP11, THAP12, THAP2, THAP3, THAP4, THAP5, THAP6, THAP7, THAP7-AS1, THAP8, THAP9, THAP9-AS1, THBS3, THBS3-AS1, THBS4, THBS4-AS1, THEM6, THG1L, THNSL1, THOC1, THOC2, THOC3,
THOC5, THOC6, THOP1, THRAP3, THSD7A, THTPA, THUMPD1, THUMPD2, THUMPD3, THUMPD3-AS1, THYN1, TIA1, TIAL1, TIAM1, TIAM1-AS1, TIAM2, TICAM1, TICRR, TIFA, TIGAR, TIGD1, TIGD2, TIGD3, TIGD4, TIGD5,
TIGD6, TIGD7, TIGIT, TIMELESS, TIMM10, TIMM10B, TIMM13, TIMM17A, TIMM17B, TIMM21, TIMM22, TIMM23, TIMM23B, TIMM29, TIMM44, TIMM50, TIMM8A, TIMM8B, TIMM9, TIMMDC1, TIMP2, TINAG, TINF2, TIPARP, TIPE1,
TIPIN, TIPRL, TJAP1, TJP2, TJP3, TK1, TK2, TKFC, TKT, TLCD1, TLCD2, TLCD3A, TLCD3B, TLCD4, TLCD4-RWDD3, TLCD5, TLE1, TLE1-DT, TLE3, TLE4, TLE5, TLE6, TLK1, TLK2, TLL2,
TLN1, TLN2-AS2, TLNRD1, TLX3, TM2D2, TM2D3, TM4SF19, TM4SF19-AS1, TM7SF2, TM7SF3, TM9SF1, TM9SF2, TM9SF4, TMA16, TMA7, TMBIM1, TMBIM4, TMBIM6, TMC4, TMC6, TMC7, TMCC1, TMCC1-DT, TMCC2, TMCC3,
TMCO1, TMCO2, TMCO6, TMED1, TMED10, TMED2, TMED3, TMED5, TMED7, TMED7-TICAM2, TMED8, TMED9, TMEFF1, TMEM101, TMEM102, TMEM106C, TMEM107, TMEM108, TMEM109, TMEM109-DT, TMEM11, TMEM11-DT, TMEM114, TMEM116, TMEM120A,
TMEM121B, TMEM123, TMEM123-DT, TMEM126A, TMEM126B, TMEM127, TMEM128, TMEM129, TMEM130, TMEM131, TMEM131L, TMEM132A, TMEM132D-AS1, TMEM132E, TMEM134, TMEM135, TMEM138, TMEM139, TMEM141, TMEM143, TMEM145, TMEM147, TMEM147-AS1, TMEM14A, TMEM14B,
TMEM14B-DT, TMEM14C, TMEM150A, TMEM151B, TMEM161B, TMEM161B-DT, TMEM164, TMEM165, TMEM167A, TMEM167B, TMEM168, TMEM170A, TMEM170B, TMEM175, TMEM177, TMEM178B, TMEM179, TMEM179B, TMEM18, TMEM18-DT, TMEM182, TMEM183A, TMEM184A, TMEM184B, TMEM185B,
TMEM186, TMEM187, TMEM191A, TMEM198, TMEM198B, TMEM203, TMEM205, TMEM208, TMEM209, TMEM214, TMEM216, TMEM218, TMEM219, TMEM222, TMEM223, TMEM229B, TMEM230, TMEM232, TMEM234, TMEM237, TMEM242, TMEM243, TMEM245, TMEM248, TMEM25,
TMEM250, TMEM253, TMEM254, TMEM255B, TMEM256, TMEM258, TMEM259, TMEM260, TMEM263, TMEM263-DT, TMEM267, TMEM268, TMEM271, TMEM272, TMEM274P, TMEM30A-DT, TMEM33, TMEM35B, TMEM38A, TMEM39A, TMEM39B, TMEM41A, TMEM41B, TMEM42, TMEM43,
TMEM44, TMEM45A, TMEM50A, TMEM50B, TMEM51, TMEM51-AS1, TMEM52, TMEM53, TMEM59, TMEM59L, TMEM60, TMEM62, TMEM63B, TMEM64, TMEM65, TMEM67, TMEM68, TMEM69, TMEM70, TMEM72-AS1, TMEM74, TMEM74B, TMEM79, TMEM80, TMEM86A,
TMEM87A, TMEM87B, TMEM9, TMEM91, TMEM94, TMEM97, TMEM9B, TMF1, TMIGD2, TMOD2, TMPO, TMPO-AS1, TMPOP2, TMPPE, TMPRSS11D, TMPRSS6, TMSB10, TMSB15B, TMSB4X, TMTC2, TMTC3, TMTC4, TMUB1, TMUB2, TMX1,
TMX2, TMX2-CTNND1, TMX3, TMX4, TNFAIP1, TNFAIP2, TNFAIP8, TNFRSF10A, TNFRSF10A-DT, TNFRSF11A, TNFRSF19, TNFRSF21, TNIK, TNIP1, TNIP2, TNK1, TNK2, TNKS, TNKS2, TNKS2-DT, TNNT1, TNNT2, TNPO1, TNPO2, TNPO3,
TNRC18, TNRC6A, TNRC6B, TNS2, TNS2-AS1, TNS3, TOB1, TOB1-AS1, TOB2, TOE1, TOLLIP, TOLLIP-DT, TOM1, TOM1L1, TOM1L2, TOMM20, TOMM22, TOMM34, TOMM40, TOMM5, TOMM6, TOMM7, TOMM70, TONSL, TOP1,
TOP1MT, TOP2A, TOP2B, TOP3A, TOP3B, TOP6BL, TOPBP1, TOR1A, TOR1AIP1, TOR1AIP2, TOR1B, TOR2A, TOR3A, TOR4A, TOX, TOX-DT, TOX2, TOX4, TP53, TP53BP1, TP53BP2, TP53I11, TP53I13, TP53INP1, TP53INP2,
TP53TG5, TP73, TPCN1, TPD52L2, TPGS1, TPGS2, TPI1, TPI1P2, TPK1, TPM1, TPM2, TPM3, TPM3P9, TPM4, TPMT, TPP2, TPPP, TPR, TPRA1, TPRG1L, TPRKB, TPRN, TPST1, TPST2, TPT1,
TRA2A, TRA2B, TRABD, TRABD-AS1, TRADD, TRAF1, TRAF2, TRAF3IP2, TRAF3IP2-AS1, TRAF4, TRAF6, TRAF7, TRAFD1, TRAIP, TRAJ27, TRAJ42, TRAJ48, TRAJ7, TRAK2, TRAM1, TRANK1, TRAP1, TRAPPC1, TRAPPC10, TRAPPC11,
TRAPPC12, TRAPPC14, TRAPPC2, TRAPPC2B, TRAPPC2L, TRAPPC3, TRAPPC4, TRAPPC5, TRAPPC6A, TRAPPC6B, TRAPPC8, TRAPPC9, TRAV33, TRAV36DV7, TRBV23OR9-2, TRBV24OR9-2, TRBV6-1, TRBV7-1, TRCR1, TRD-AS1, TRDV3, TRERF1, TREX1, TREX2, TRG-AS1,
TRIAP1, TRIB1, TRIB3, TRIM11-AS1, TRIM13, TRIM14, TRIM16, TRIM16L, TRIM17, TRIM24, TRIM25, TRIM26, TRIM27, TRIM28, TRIM3, TRIM32, TRIM33, TRIM35, TRIM36, TRIM37, TRIM39, TRIM4, TRIM41, TRIM44, TRIM46,
TRIM47, TRIM52, TRIM55, TRIM56, TRIM59, TRIM59-IFT80, TRIM62, TRIM65, TRIM69, TRIM8, TRIM9, TRIO, TRIOBP, TRIP10, TRIP11, TRIP12, TRIP13, TRIP4, TRIP6, TRIQK, TRIR, TRIT1, TRMO, TRMT1, TRMT10A,
TRMT10B, TRMT10C, TRMT11, TRMT112, TRMT13, TRMT2A, TRMT2B, TRMT44, TRMT6, TRMT61A, TRMT61B, TRMT9B, TRMU, TRNAU1AP, TRNT1, TROAP, TRPA1, TRPC1, TRPC4AP, TRPM3, TRPM4, TRPM8, TRPS1, TRPT1, TRPV1,
TRPV2, TRUB1, TRUB2, TSACC, TSC1, TSC2, TSC22D1, TSC22D1-AS1, TSC22D2, TSC22D4, TSEN15, TSEN2, TSEN34, TSEN54, TSFM, TSG101, TSGA10, TSHZ1, TSKU, TSKU-AS1, TSLIG1, TSLIG2, TSLIG3B, TSLIG3C, TSN,
TSNARE1, TSNAX, TSNAX-DISC1, TSNAX-DT, TSNAXIP1, TSPAN10, TSPAN13, TSPAN14, TSPAN18, TSPAN19, TSPAN3, TSPAN31, TSPAN4, TSPAN5, TSPAN6, TSPAN9, TSPEAR-AS1, TSPO, TSPY26P, TSPYL1, TSPYL2, TSPYL4, TSPYL5, TSR1, TSR2,
TSR3, TSSC2, TSSC4, TSSK2, TSSK3, TSSK6, TST, TSTD1, TSTD2, TTBK1, TTBK2, TTC1, TTC13, TTC14, TTC14-DT, TTC17, TTC19, TTC21A, TTC21B, TTC23, TTC23L, TTC23L-AS1, TTC27, TTC28, TTC28-AS1,
TTC3, TTC31, TTC32, TTC33, TTC36-AS1, TTC38, TTC39A, TTC39B, TTC39C, TTC39C-AS1, TTC4, TTC41P, TTC5, TTC6, TTC7A, TTC8, TTC9, TTC9-DT, TTC9C, TTF1, TTF2, TTI1, TTI2, TTK, TTL,
TTLL1, TTLL11, TTLL12, TTLL13, TTLL3, TTLL4, TTLL5, TTLL7, TTLL9, TTN, TTTY14, TTTY15, TTYH2, TTYH3, TUBA1A, TUBA1B, TUBA1C, TUBA3FP, TUBA4A, TUBA4B, TUBA8, TUBB, TUBB2A, TUBB2B, TUBB3,
TUBB4B, TUBD1, TUBE1, TUBG2, TUBGCP2, TUBGCP3, TUBGCP4, TUBGCP5, TUBGCP6, TUFM, TUFT1, TULP3, TULP4, TUSC1, TUSC2, TUT1, TUT4, TVP23B, TVP23C, TVP23C-CDRT4, TWF1, TWF2, TWF2-DT, TWIST1, TWNK,
TWSG1, TWSG1-DT, TXLNA, TXLNG, TXLNGY, TXN, TXN2, TXNDC11, TXNDC12, TXNDC15, TXNDC16, TXNDC17, TXNDC5, TXNDC9, TXNIP, TXNL1, TXNL4A, TXNL4B, TXNRD1, TXNRD2, TXNRD3, TXNRD3NB, TYK2, TYMS, TYW1,
TYW2, TYW3, TYW5, TZMP1, U2AF1, U2AF1L4, U2AF2, U2SURP, U2SURP-AS1, U47924.1, U47924.2, U62317.1, U95743.1, UACA, UAP1, UAP1L1, UBA1, UBA2, UBA3, UBA5, UBA52, UBA6, UBA6-DT, UBAC1, UBAC2,
UBAC2-AS1, UBALD1, UBALD2, UBAP1, UBAP1L, UBAP2, UBAP2L, UBB, UBC, UBE2A, UBE2B, UBE2C, UBE2D1, UBE2D2, UBE2D3, UBE2D4, UBE2E1, UBE2E3, UBE2F, UBE2F-SCLY, UBE2G1, UBE2G2, UBE2H, UBE2I, UBE2J1,
UBE2J2, UBE2K, UBE2L3, UBE2L5, UBE2M, UBE2N, UBE2O, UBE2Q1, UBE2Q2, UBE2Q2P1, UBE2Q2P12, UBE2R2, UBE2S, UBE2T, UBE2V1, UBE2V2, UBE2W, UBE2Z, UBE3A, UBE3C, UBE3D, UBE4A, UBE4B, UBFD1, UBIAD1,
UBL3, UBL4A, UBL5, UBL7, UBL7-DT, UBLCP1, UBN1, UBOX5, UBOX5-AS1, UBP1, UBQLN1, UBQLN1-AS1, UBQLN2, UBQLN4, UBR1, UBR2, UBR3, UBR4, UBR5, UBR7, UBTD1, UBTF, UBXN1, UBXN11, UBXN2A,
UBXN2B, UBXN4, UBXN6, UBXN7, UBXN8, UCHL1, UCHL1-DT, UCHL3, UCHL5, UCK1, UCK2, UCKL1, UCP2, UCP3, UEVLD, UFC1, UFD1, UFD1-AS1, UFL1, UFM1, UFSP1, UFSP2, UGCG, UGDH, UGDH-AS1,
UGGT1, UGGT2, UGP2, UGT8, UHMK1, UHRF1, UHRF2, UIMC1, ULBP1, ULBP2, ULK2, ULK3, ULK4, UMAD1, UMPS, UNC119, UNC119B, UNC13A, UNC13B, UNC13D, UNC45A, UNC50, UNC5A, UNC5B, UNC5B-AS1,
UNC79, UNC80, UNG, UNK, UNKL, UNKL-AS1, UPF1, UPF2, UPF3A, UPK2, UPP2, UQCC1, UQCC2, UQCC4, UQCC5, UQCC6, UQCR10, UQCR11, UQCRB-AS1, UQCRC1, UQCRC2, UQCRFS1-DT, UQCRH, UQCRQ, URB1,
URB2, URGCP, URGCP-MRPS24, URI1, URM1, UROD, UROS, USE1, USF1, USF2, USF3, USH1G, USO1, USP1, USP10, USP11, USP12, USP13, USP14, USP15, USP16, USP19, USP2, USP2-AS1, USP22,
USP25, USP27X, USP27X-DT, USP28, USP3, USP3-AS1, USP30, USP31, USP32, USP32P1, USP33, USP34, USP34-DT, USP35, USP36, USP37, USP38, USP38-DT, USP39, USP4, USP40, USP42, USP43, USP44, USP45,
USP46, USP47, USP48, USP49, USP5, USP51, USP54, USP6NL, USP6NL-AS1, USP7, USP7-AS1, USP8, USP9X, USPL1, UTP11, UTP14A, UTP15, UTP18, UTP20, UTP23, UTP25, UTP3, UTP4, UTP6, UTS2B,
UTY, UVSSA, UXS1, UXT, UXT-AS1, VAC14, VAMP1, VAMP2, VAMP4, VAMP7, VAMP8, VANGL1, VANGL2, VAPA, VAPB, VARS1, VARS2, VASH1, VASH2, VASP, Vault, Vault-3, VAV2, VAV3, VAV3-AS1,
VAX2, VCF1, VCP, VCPIP1, VCPKMT, VDAC1, VDAC2, VDAC3, VDR, VEGFA, VEGFB, VEPH1, VEZF1, VEZT, VEZTP1, VGF, VGLL4, VHL, VILL, VIPAS39, VIPR1, VIRMA, VIRMA-DT, VKORC1, VKORC1L1,
VLDLR, VLDLR-AS1, VMA12, VMA21, VMA22, VMAC, VMP1, VOPP1, VPS11, VPS13B, VPS13B-DT, VPS13C, VPS13D, VPS16, VPS18, VPS26A, VPS26B, VPS26C, VPS28, VPS29, VPS33A, VPS33B, VPS33B-DT, VPS35, VPS35L,
VPS36, VPS37A, VPS37B, VPS37C, VPS41, VPS45, VPS4A, VPS4B, VPS50, VPS51, VPS52, VPS53, VPS54, VPS8, VPS9D1, VRK1, VRK3, VRTN, VSIG10, VSIG10L, VSIR, VTA1, VTI1A, VTN, VTRNA1-1,
VTRNA2-1, VWA5B2, VWA8, VWA8-AS1, VWCE, VWDE, WAC, WAPL, WAPL-DT, WARS1, WARS2, WARS2-AS1, WASF1, WASF2, WASF3, WASHC2A, WASHC2C, WASHC2FP, WASHC3, WASHC4, WASHC5, WASL, WASL-DT, WBP1, WBP2,
WBP2NL, WDFY1, WDFY2, WDFY3, WDFY3-AS2, WDHD1, WDPCP, WDR1, WDR11, WDR11-DT, WDR12, WDR13, WDR17, WDR18, WDR19, WDR24, WDR25, WDR26, WDR27, WDR3, WDR31, WDR33, WDR36, WDR37, WDR38,
WDR4, WDR41, WDR43, WDR44, WDR45, WDR45B, WDR46, WDR47, WDR48, WDR5, WDR53, WDR54, WDR55, WDR59, WDR5B, WDR5B-DT, WDR6, WDR62, WDR7, WDR70, WDR73, WDR74, WDR75, WDR76, WDR77,
WDR81, WDR82, WDR83, WDR83OS, WDR87, WDR89, WDR90, WDR91, WDR97, WDSUB1, WDTC1, WEE1, WEE2-AS1, WEE2P1, WFDC3, WFS1, WHR1, WHRN, WIPF2, WIPI1, WIPI2, WIZ, WNK1, WNT10A, WNT2B,
WNT5A, WNT5B, WRAP53, WRAP73, WRN, WSB1, WSB2, WSCD2, WT1, WT1-AS, WTAP, WWC1, WWC2-AS2, WWC3, WWOX, WWP1, WWP2, WWTR1, XAB2, XBP1, XIAP, XIST, XKR4, XKR5, XKR7,
XKR9, XKRX, XNDC1N, XPA, XPC, XPNPEP1, XPNPEP3, XPO1, XPO4, XPO5, XPO6, XPOT, XPOTP1, XPR1, XRCC1, XRCC2, XRCC3, XRCC4, XRCC5, XRCC6, XRN1, XRN2, XRRA1, XTBD1, XXYLT1,
XYLB, XYLT2, YAF2, YARS1, YARS2, YBEY, YBX1, YBX2, YDJC, YEATS4, YES1, YIF1A, YIF1B, YIPF2, YIPF3, YIPF4, YIPF5, YIPF6, YIPF7, YJEFN3, YJU2, YJU2B, YKT6, YLPM1, YME1L1,
YOD1, YPEL3, YPEL3-DT, YPEL5, YRDC, YTHDC1, YTHDC2, YTHDF1, YTHDF2, YTHDF3, YWHAB, YWHAE, YWHAG, YWHAH, YWHAQ, YWHAZ, YY1, YY1AP1, Y_RNA, Z82244.2, Z93241.1, Z93930.2, Z95114.4, Z98752.4, Z98884.1,
Z99572.1, Z99774.1, ZAR1, ZAR1L, ZBBX, ZBED11, ZBED3, ZBED3-AS1, ZBED4, ZBED5, ZBED5-AS1, ZBED6, ZBED8L, ZBTB1, ZBTB10, ZBTB11, ZBTB11-AS1, ZBTB12, ZBTB14, ZBTB17, ZBTB18, ZBTB2, ZBTB20, ZBTB21, ZBTB22,
ZBTB24, ZBTB25, ZBTB26, ZBTB3, ZBTB32, ZBTB33, ZBTB34, ZBTB35, ZBTB37, ZBTB38, ZBTB4, ZBTB40, ZBTB41, ZBTB44, ZBTB44-DT, ZBTB45, ZBTB48, ZBTB49, ZBTB6, ZBTB7A, ZBTB7B, ZBTB7C, ZBTB8A, ZBTB8B, ZBTB9,
ZC2HC1A, ZC2HC1C, ZC3H10, ZC3H11A, ZC3H12A, ZC3H12C, ZC3H12D, ZC3H13, ZC3H14, ZC3H15, ZC3H18, ZC3H3, ZC3H4, ZC3H6, ZC3H7A, ZC3H7B, ZC3H8, ZC3HAV1L, ZC3HC1, ZCCHC10, ZCCHC14, ZCCHC17, ZCCHC18, ZCCHC2, ZCCHC4,
ZCCHC7, ZCCHC8, ZCCHC9, ZCRB1, ZCWPW1, ZCWPW2, ZDBF2, ZDHHC1, ZDHHC12, ZDHHC14, ZDHHC15, ZDHHC16, ZDHHC17, ZDHHC20, ZDHHC20P3, ZDHHC21, ZDHHC22, ZDHHC24, ZDHHC3, ZDHHC4, ZDHHC5, ZDHHC6, ZDHHC7, ZDHHC8, ZDHHC8BP,
ZDHHC9, ZEB1, ZEB1-AS1, ZEB2, ZEB2-AS1, ZER1, ZFAND1, ZFAND2A, ZFAND2A-DT, ZFAND2B, ZFAND3, ZFAND3-DT, ZFAND4, ZFAND5, ZFAND6, ZFAS1, ZFAT, ZFC3H1, ZFHX2, ZFHX4, ZFP1, ZFP28, ZFP28-DT, ZFP3, ZFP3-DT,
ZFP30, ZFP36L1, ZFP36L2, ZFP37, ZFP41, ZFP62, ZFP64, ZFP69, ZFP69B, ZFP82, ZFP90, ZFP91, ZFPL1, ZFPM1, ZFPM2, ZFR, ZFTRAF1, ZFX, ZFX-AS1, ZFY, ZFYVE1, ZFYVE19, ZFYVE21, ZFYVE26, ZFYVE27,
ZFYVE28, ZGPAT, ZGRF1, ZHX1, ZHX1-C8orf76, ZHX2, ZHX3, ZIC2, ZIK1, ZIM2, ZIM2-AS1, ZKSCAN1, ZKSCAN2, ZKSCAN2-DT, ZKSCAN3, ZKSCAN4, ZKSCAN5, ZKSCAN8, ZMAT1, ZMAT2, ZMAT3, ZMAT5, ZMIZ1, ZMIZ1-AS1, ZMIZ2,
ZMPSTE24, ZMYM1, ZMYM2, ZMYM3, ZMYM4, ZMYM6, ZMYND10, ZMYND11, ZMYND12, ZMYND19, ZMYND8, ZNF10, ZNF100, ZNF101, ZNF106, ZNF114, ZNF12, ZNF121, ZNF133, ZNF134, ZNF135, ZNF136, ZNF138, ZNF140, ZNF141,
ZNF142, ZNF143, ZNF143-AS1, ZNF146, ZNF148, ZNF154, ZNF16, ZNF160, ZNF165, ZNF169, ZNF17, ZNF174, ZNF180, ZNF181, ZNF182, ZNF184, ZNF185, ZNF19, ZNF195, ZNF2, ZNF20, ZNF200, ZNF202, ZNF205, ZNF207,
ZNF211, ZNF212, ZNF213, ZNF213-AS1, ZNF214, ZNF217, ZNF219, ZNF22-AS1, ZNF221, ZNF222, ZNF223, ZNF225, ZNF225-AS1, ZNF226, ZNF227, ZNF229, ZNF23, ZNF230, ZNF230-DT, ZNF232, ZNF232-AS1, ZNF234, ZNF235, ZNF236, ZNF236-DT,
ZNF239, ZNF24, ZNF248, ZNF25, ZNF25-DT, ZNF250, ZNF251, ZNF253, ZNF254, ZNF256, ZNF26, ZNF260, ZNF263, ZNF264, ZNF266, ZNF267, ZNF268, ZNF271P, ZNF273, ZNF274, ZNF276, ZNF277, ZNF280B, ZNF280D, ZNF282,
ZNF284, ZNF285, ZNF286A, ZNF286B, ZNF287, ZNF292, ZNF295-AS1, ZNF3, ZNF300, ZNF302, ZNF304, ZNF316, ZNF317, ZNF318, ZNF319, ZNF32, ZNF320, ZNF321P, ZNF324, ZNF324B, ZNF326, ZNF329, ZNF331, ZNF333, ZNF334,
ZNF335, ZNF337, ZNF337-AS1, ZNF33A, ZNF33B, ZNF34, ZNF341, ZNF341-AS1, ZNF343, ZNF345, ZNF346, ZNF35, ZNF350, ZNF354A, ZNF354B, ZNF354C, ZNF358, ZNF367, ZNF37A, ZNF37BP, ZNF382, ZNF383, ZNF384, ZNF385A, ZNF385C,
ZNF391, ZNF394, ZNF395, ZNF397, ZNF398, ZNF407, ZNF407-AS1, ZNF408, ZNF41, ZNF410, ZNF414, ZNF416, ZNF417, ZNF418, ZNF419, ZNF420, ZNF425, ZNF426, ZNF426-DT, ZNF428, ZNF429, ZNF43, ZNF430, ZNF431, ZNF432,
ZNF433, ZNF433-AS1, ZNF436, ZNF436-AS1, ZNF439, ZNF441, ZNF442, ZNF443, ZNF444, ZNF446, ZNF449, ZNF45, ZNF451, ZNF460, ZNF460-AS1, ZNF461, ZNF462, ZNF470, ZNF470-DT, ZNF471, ZNF473, ZNF48, ZNF480, ZNF483, ZNF484,
ZNF485, ZNF486, ZNF487, ZNF488, ZNF490, ZNF491, ZNF493, ZNF496, ZNF497, ZNF500, ZNF501, ZNF502, ZNF503, ZNF503-AS2, ZNF506, ZNF507, ZNF510, ZNF511, ZNF511-PRAP1, ZNF512, ZNF512B, ZNF513, ZNF514, ZNF516-AS1, ZNF517,
ZNF518A, ZNF518B, ZNF519, ZNF521, ZNF524, ZNF525, ZNF526, ZNF527, ZNF529, ZNF529-AS1, ZNF530, ZNF532, ZNF536, ZNF540, ZNF542P, ZNF543, ZNF544, ZNF547, ZNF548, ZNF549, ZNF550, ZNF551, ZNF552, ZNF554, ZNF555,
ZNF557, ZNF558, ZNF559, ZNF559-ZNF177, ZNF561, ZNF561-AS1, ZNF562, ZNF565, ZNF566, ZNF566-AS1, ZNF567, ZNF568, ZNF569, ZNF56P, ZNF57, ZNF570, ZNF572, ZNF573, ZNF574, ZNF576, ZNF577, ZNF579, ZNF580, ZNF581, ZNF582,
ZNF582-DT, ZNF583, ZNF584, ZNF585A, ZNF585B, ZNF586, ZNF587, ZNF587B, ZNF589, ZNF592, ZNF593, ZNF594, ZNF594-DT, ZNF596, ZNF598, ZNF599, ZNF605, ZNF608, ZNF609, ZNF610, ZNF611, ZNF614, ZNF615, ZNF616, ZNF620,
ZNF621, ZNF622, ZNF623, ZNF624, ZNF626, ZNF627, ZNF628, ZNF629, ZNF630, ZNF638, ZNF639, ZNF641, ZNF644, ZNF646, ZNF649, ZNF649-AS1, ZNF652, ZNF652-AS1, ZNF653, ZNF654, ZNF655, ZNF658, ZNF66, ZNF660, ZNF664,
ZNF665, ZNF667, ZNF667-AS1, ZNF668, ZNF669, ZNF670, ZNF670-ZNF695, ZNF671, ZNF672, ZNF674, ZNF674-AS1, ZNF677, ZNF678, ZNF680, ZNF682, ZNF687, ZNF687-AS1, ZNF688, ZNF689, ZNF691, ZNF691-DT, ZNF692, ZNF692-DT, ZNF695, ZNF696,
ZNF697, ZNF7, ZNF701, ZNF706, ZNF71, ZNF710, ZNF711, ZNF713, ZNF717, ZNF718, ZNF721, ZNF726, ZNF732, ZNF736, ZNF737, ZNF738, ZNF74, ZNF740, ZNF747, ZNF747-DT, ZNF749, ZNF750, ZNF75A, ZNF75D, ZNF76,
ZNF761, ZNF763, ZNF764, ZNF765, ZNF766, ZNF767P, ZNF768, ZNF77, ZNF770, ZNF771, ZNF773, ZNF774, ZNF775, ZNF775-AS1, ZNF778, ZNF778-DT, ZNF781, ZNF782, ZNF783, ZNF785, ZNF786, ZNF787, ZNF789, ZNF79, ZNF790,
ZNF790-AS1, ZNF791, ZNF793, ZNF793-AS1, ZNF8, ZNF8-DT, ZNF8-ERVK3-1, ZNF804A, ZNF805, ZNF808, ZNF81, ZNF813, ZNF814, ZNF816, ZNF816-ZNF321P, ZNF821, ZNF823, ZNF827, ZNF829, ZNF83, ZNF830, ZNF835, ZNF836, ZNF837, ZNF839,
ZNF84, ZNF84-DT, ZNF841, ZNF843, ZNF844, ZNF845, ZNF85, ZNF850, ZNF850-DT, ZNF852, ZNF860, ZNF865, ZNF879, ZNF880, ZNF891, ZNF892, ZNF90, ZNF91, ZNF92, ZNFX1, ZNG1A, ZNG1E, ZNHIT1, ZNHIT2, ZNHIT3,
ZNHIT6, ZNRD2, ZNRF1, ZNRF2, ZNRF3, ZP3, ZPR1, ZRANB2, ZRANB2-DT, ZRANB3, ZRSR2, ZSCAN1, ZSCAN16, ZSCAN16-AS1, ZSCAN2, ZSCAN20, ZSCAN21, ZSCAN25, ZSCAN26, ZSCAN29, ZSCAN30, ZSCAN31, ZSCAN32, ZSCAN5A, ZSCAN5A-AS1,
ZSCAN9, ZSWIM3, ZSWIM4, ZSWIM6, ZSWIM7, ZSWIM8, ZSWIM9, ZUP1, ZW10, ZWILCH, ZWINT, ZYG11A, ZYX, ZZEF1, ZZZ3
